# ZZZ3

Organism: Homo sapiens
Source: miEAA, TransmiR Transcription factors precursor

microRNAs (5):
hsa-mir-29c, hsa-mir-642a, hsa-mir-10522, hsa-mir-29b-2, hsa-mir-3688-2
